Organism: Homo sapiens
Source: DisGeNET, all sources
Class: Neoplastic Process

Score 0.3 or more (25):
BRAF, HGF, HIF1A, ACVR1, AR, ESR1, ESR2, FGFR1, KRAS, MET, MMP3, MMP9, NF1, NOTCH1, NOTCH2, NTRK2, PTPN11, NCOA3, LATS1, NDRG1, DLL3, HEY1, HEY2, LATS2, KIAA1549

Score 0.1 to 0.3 (3):
- TP53 (tumor protein p53)
- TSC1 (TSC complex subunit 1)
- TSC2 (TSC complex subunit 2)

Score below 0.1, mostly text-mined (16):
- MTOR (mechanistic target of rapamycin kinase)
- SLC12A3 (solute carrier family 12 member 3)
- TESC (tescalcin)
- A1BG (alpha-1-B glycoprotein)
- ANXA6 (annexin A6)
- ATRX (ATRX chromatin remodeler)
- CDK1 (cyclin dependent kinase 1)
- DCX (doublecortin)
- DPYSL3 (dihydropyrimidinase like 3)
- MYC (MYC proto-oncogene, bHLH transcription factor)
- PKD1 (polycystin 1, transient receptor potential channel interacting)
- NKX2-1 (NK2 homeobox 1)
- VEGFA (vascular endothelial growth factor A)
- GLS2 (glutaminase 2)
- UBASH3B (ubiquitin associated and SH3 domain containing B)
- MIR21 (microRNA 21)

Disease: Subependymal Giant Cell Astrocytoma
UMLS: C0205768
